# Chronic diarrhea

Organism: Homo sapiens
Source: DisGeNET, all sources
Class: Disease or Syndrome

Score 0.3 or more (1):
SLC5A6

Score 0.1 to 0.3 (48):
- BTK (Bruton tyrosine kinase)
- RAG1 (recombination activating 1)
- SAMD9 (sterile alpha motif domain containing 9)
- ADA (adenosine deaminase)
- ATP7A (ATPase copper transporting alpha)
- B2M (beta-2-microglobulin)
- CASP8 (caspase 8)
- LRBA (LPS responsive beige-like anchor protein)
- CR2 (complement C3d receptor 2)
- CYP27A1 (cytochrome P450 family 27 subfamily A member 1)
- ERCC2 (ERCC excision repair 2, TFIIH core complex helicase subunit)
- BPTF (bromodomain PHD finger transcription factor)
- HEXB (hexosaminidase subunit beta)
- IDUA (alpha-L-iduronidase)
- IKBKB (inhibitor of nuclear factor kappa B kinase subunit beta)
- IL2RA (interleukin 2 receptor subunit alpha)
- IL2RG (interleukin 2 receptor subunit gamma)
- IL7R (interleukin 7 receptor)
- JAK3 (Janus kinase 3)
- LIG4 (DNA ligase 4)
- NAGLU (N-acetyl-alpha-glucosaminidase)
- NBN (nibrin)
- PKP1 (plakophilin 1)
- PPP2R5D (protein phosphatase 2 regulatory subunit B'delta)
- RAG2 (recombination activating 2)
- RMRP (RNA component of mitochondrial RNA processing endoribonuclease)
- SAA1 (serum amyloid A1)
- SLC5A1 (solute carrier family 5 member 1)
- SLC10A2 (solute carrier family 10 member 2)
- SON (SON DNA and RNA binding protein)
- STAT1 (signal transducer and activator of transcription 1)
- TERT (telomerase reverse transcriptase)
- TFRC (transferrin receptor)
- WAS (WASP actin nucleation promoting factor)
- WIPF1 (WAS/WASL interacting protein family member 1)
- WNT2B (Wnt family member 2B)
- ZAP70 (zeta chain of T cell receptor associated protein kinase 70)
- RNF113A (ring finger protein 113A)
- ETHE1 (ETHE1 persulfide dioxygenase)
- IL21R (interleukin 21 receptor)
- NSUN2 (NOP2/Sun RNA methyltransferase 2)
- SLC39A4 (solute carrier family 39 member 4)
- CHD7 (chromodomain helicase DNA binding protein 7)
- GATAD2B (GATA zinc finger domain containing 2B)
- IL21 (interleukin 21)
- DCLRE1C (DNA cross-link repair 1C)
- CLMP (CXADR like cell adhesion molecule)
- ANTXR2 (ANTXR cell adhesion molecule 2)

Score below 0.1, mostly text-mined (13):
- CNR1 (cannabinoid receptor 1)
- GUCY2C (guanylate cyclase 2C)
- IGH (immunoglobulin heavy locus)
- LGALS1 (galectin 1)
- MTTP (microsomal triglyceride transfer protein)
- ATP8B1 (ATPase phospholipid transporting 8B1)
- ABCB1 (ATP binding cassette subfamily B member 1)
- PIK3CD (phosphatidylinositol-4,5-bisphosphate 3-kinase catalytic subunit delta)
- PRNP (prion protein (Kanno blood group))
- STXBP2 (syntaxin binding protein 2)
- TBC1D9 (TBC1 domain family member 9)
- SAR1B (secretion associated Ras related GTPase 1B)
- SLC51B (SLC51 subunit beta)

UMLS: C0401151
